Prostatic Diseases (part 1 of 2)
Homo sapiens, Harmonizome dataset CTD Gene-Disease Associations

Link: http://ctdbase.org/detail.go?type=disease&acc=MESH:D011469
Set type: disease
Association: gene-disease associations by manual literature curation
Measurement: association by literature curation

Genes (3996):
OXT, PEPD, GNRHR, HSD11B2, LHCGR, LCN2, DNMT3A, NPM1, CCT7, FABP3, FSHB, MFAP4, CYP11A1, LRG1, VIM, NIPSNAP3A, ANAPC11, CDH2, ILK, STAR, WNT6, GADD45G, SLC39A4, PSME1, CBFA2T3,
LHB, NSDHL, CTSH, S100A8, FAT1, NR5A1, PDCD6, SUSD3, NIBAN2, MPP1, PSMC5, DNMT1, ZFP36L1, NR2F2, ACOX1, MAP4K1, HOXB6, GPX1, CLIC3, HSP90B1, GNG12, BIRC6, ATP2B1, MYH6, CTNNB1,
MXRA8, PNPO, PADI2, RORA, PROM1, RPSA, IMPACT, PI4K2B, ACTB, ITGA6, AEBP1, NEDD9, LITAF, CTSD, CPT2, CTSC, HSP90AA1, RPS4X, S100A10, SELENBP1, TUBA1A, TGFB1, INSL3, PAFAH1B3, EHD4,
ACAA2, GAS6, PSMD6, EZR, KIT, SOCS2, FBXL8, TUBGCP2, AMH, MRPS18B, PDLIM3, WNT11, RBP1, HADH, GNRH1, RPA3, IER5L, BCAT2, LAMB2, FADD, PLAC8, CD3D, GALM, TSPO, ATP1A1,
CD36, SOD2, PDPN, FXYD3, ATP6V1B2, ENC1, FADS2, S100A6, TSHB, ITGA1, CABLES1, SLC41A2, GJA1, SELENOP, XDH, UBE2D2, ALDOA, MGP, LTBR, SMARCA2, TSPAN8, ARG2, SIAH2, ATP5F1E, UGP2,
FDPS, UBE2L6, SET, OLFM1, RPN2, HSPE1, ODC1, MMP2, POLR2D, LAMP3, EMP2, HSD17B11, ATP5PO, CTTN, RPL31, IDI1, DNAJB1, TSC22D1, PRLR, HSD3B1, MAPK13, GLI1, RPS3, CDH1, HSPB1,
TNNC1, FADS3, ARPC1B, RDX, BMP4, TPM1, FBXO33, FUT9, ROGDI, FSHR, TPM2, SCARB2, SPSB1, PSMC3, IFITM3, PDGFA, FBN2, CCT3, VPS28, AMZ2, BAZ2A, MCRIP2, NT5DC2, KRT7, PSMB10,
HYOU1, BSG, PDLIM1, CELF2, STAT2, CALR, HSD11B1, TPPP3, ANP32A, SLC7A4, TSN, HPSE, EPHX1, LDHA, C9, NPC2, FLNA, CDC25C, ATP6V1A, LY6E, FN1, TXNL1, TUBB2B, ITGB1, SLC27A1,
AMBP, CDC20, SERF2, PDE6D, RTN2, CDH11, PSMC2, KRT18, APEX1, IGFBP7, RPS19, MDK, DUSP6, MTUS1, GSTP1, ABHD17A, OSBPL5, G3BP2, TAF13, EIF3D, GADD45B, TNS1, RBBP4, PSMB3, IER2,
CCN1, IGF2, KRT8, RBM43, TMEM106A, LDB1, PSMB8, SFRP2, ACTG2, MYH10, CCND3, HNF1A, SERPING1, UBE2T, INSIG1, GPX3, MRPL15, RASIP1, GSK3B, TGFB2, EBP, MAPKAPK2, TMSB10, TUBB2A, ADD3,
ME1, PAPSS2, MVP, NFIX, EPDR1, QARS, SNRPE, KYAT3, S100G, NUPR1, RFC3, NEDD4L, HOMER1, AHNAK, ALDH3A2, THY1, CCND2, MCOLN1, SPOCK3, ARCN1, GET1, PRSS35, TMEM116, FASTKD2, PSMB5,
DDAH1, CTSB, KCNMA1, TUBB6, ALDOB, ATF4, KLHDC3, NSG1, DKK2, ACTR2, AGTR2, MOB3B, PTPN18, CTNNA2, ID2, PYGL, C3, VNN1, SDC2, ALCAM, OSR1, EPB41L3, NDUFB5, SHISA5, RNPS1,
IGF1R, VCL, AR, NDRG2, CCNB1, AKAP12, HELLS, MGST3, RPL36, ACTA1, DDX24, CEBPZ, MYL12A, BICD2, PER1, PRDX3, DHRS3, ALDH6A1, RBP4, CP, SLC6A14, TCEA2, ARIH2, UBE2V2, NUCB1,
TBC1D1, SFN, DBI, SNAI1, BMP7, FKBP4, GLRX, ABCC4, SCX, ACTG1, AP3M1, UBC, TCF4, HDC, MEOX1, POLD2, CEBPA, NR4A1, DES, VEGFA, PDIA4, ARPC4, TFCP2L1, PPP4R3B, ASS1,
TIPARP, ESR2, HSPD1, SULT1E1, EMP1, FADS1, ARC, EGR1, WNT10B, SPART, PSMD13, PPA2, GFM1, ITPK1, MXD4, ANXA8, RALGPS2, KLF5, TAF9, MSRB1, CLEC11A, CD9, TMPO, ERBB3, DNMT3B,
ACTN2, CLIC5, EEIG1, SOSTDC1, ARL3, H2AZ2, TCF21, CPAP, MYL6, MFAP2, CCT8, EHD2, SMN1, TAOK1, TMEM43, FZR1, GPNMB, GSTA3, TGFBI, EDN1, CPA1, NIT1, EWSR1, WFDC1, ABHD6,
RHBDF1, GALR2, CD2BP2, AGTRAP, PTPRS, GSTT2, COL4A1, MKI67, SAT1, HSPA8, IGF1, PHGDH, GSTO1, SLC30A1, IDH1, LMO4, PSMD14, MEN1, AQP5, RBX1, CTPS2, SLC44A4, COQ3, PNISR, RPL24,
MARCKS, JUNB, MAP2K6, CDKN2C, CD24, FAM20C, ARL6IP1, CD3G, BSPRY, DNAJC2, PTEN, DCN, BAD, HSD17B1, MCM5, APOE, GPR108, UBTF, KRT4, MRPS21, KRT19, DNAJA1, FABP5, PLXDC2, SEPTIN11,
RLIM, PIM1, RASA3, MAPK4, ARHGAP22, NEK4, STK38, PALM2AKAP2, VASN, SRD5A1, CLU, DDC, SPRED2, PTPN21, IRX3, TMEM140, FCGRT, TIAM1, WFS1, RPL41, GPATCH4, SRPRA, PIM3, USP7, CDKN3,
ANXA3, MCL1, KLF9, HSF1, TGFB3, CEBPB, MSMB, GCGR, RAP1GAP, NDUFB2, FILIP1L, LTBP4, CDV3, NHERF2, PIK3C2A, PELO, HDAC1, CKB, RPS24, BAIAP2L1, ZFAND5, MATR3, IFRD2, ADIPOQ, HES1,
KLF4, HMGB2, BHLHE40, SSNA1, MIGA2, ELOVL6, DRG2, UCKL1, FOS, DUSP1, HBB, FBXO9, ACMSD, SLC39A6, CXXC5, COLEC12, NCALD, NARS1, TOR3A, RAI14, PDGFRA, CDK4, ADCY6, NUCKS1, LYZ,
KRT13, MMP11, ARL4D, RPS15A, HSP90AB1, CRHR2, B2M, CITED2, LSS, NOP58, UCK2, STXBP1, MAPK7, HSPA1A, LPL, LGALS1, NRP1, NAMPT, MSMO1, DHCR7, UGT2B17, MCM6, KRT23, GNL3, SERP1,
MAPRE1, RAB8B, DDAH2, CYP1B1, OGN, TM4SF4, NEXN, MBNL1, THRA, SLC40A1, ACADM, GSS, CXCL10, ZCCHC17, PLEKHJ1, NOTCH1, ZFP36, GOT1, FOXP2, PSMA7, MOGAT1, SORBS2, HNRNPAB, CENPU, TAF1D,
YARS1, ARPC2, CDKN1C, CCNE1, TNFRSF12A, INHBA, PTTG1, FMO1, CYP17A1, SLC12A3, GCH1, UBE2L3, B4GALT1, FZD5, MYL2, SARDH, ZYX, TAGLN, ALAS1, AQP1, CCNE2, KLK3, PDIA3, FKBP5, AEN,
RASL11B, TFDP2, CCNH, ACTR3, CD151, NRTN, SUMO1, DDX3X, JMJD6, MEST, RIGI, PZP, SPC24, CTSL, GSTA2, ABCB4, SOD3, BMP2, DHX32, GLB1, LSR, ECM1, CLCA1, PTBP1, IFT38,
DRG1, SMO, SPECC1L, LIMA1, DDT, FGL1, MSX2, NCOA4, NOP56, PTGFR, ENPP3, VMA22, SYNJ2, ETFDH, HMGCR, SLC2A2, THRB, EFHD1, ANP32E, EIF2S2, KLKB1, CCT6A, SLC3A2, SDCBP, RHOQ,
GLS2, COX7C, RPS15, PTPRO, BLNK, TYROBP, RCAN2, EFNB1, KLF6, IGFBP5, MIF, INMT, USP14, ADCY7, ATP5PD, PSMC1, IMPDH2, TACSTD2, ALDH9A1, EVI2A, MMD, LRRFIP1, SPARCL1, ATF3, HDAC3,
SKAP2, MAPK11, RIOK3, RARRES1, ITIH4, FGL2, ERH, MRPL48, PADI1, LGALS3, MOB3A, MRPL36, ELP5, SNAPC2, IFT52, NUDT2, SNRPC, PDGFRB, PSMB6, OPRL1, SOAT1, SEC61A1, GSDME, LGMN, TUBA1B,
RPS27, ALDH3B1, HNRNPU, EIF3A, FSCN1, TMT1A, ST13, DTL, DDX17, HSPA9, HNRNPDL, ATP2A2, ACSS2, DSP, ABHD4, MAFF, STEAP4, SPRR1A, HSPH1, E2F3, CYP2F1, PTH1R, GPRC5A, NET1, RAB14,
KDELR3, GLUL, GLIPR1, NOTCH2, GCHFR, MKNK2, PDHB, KRT14, FZD7, NDUFS1, CLDN5, RPL23, HTRA2, EPB41L2, TIMP3, PKM, STMN1, ZNF655, LHX4, TMEM150C, CHCHD1, SPRR2D, SNAPC4, TTC4, HMOX1,
PGR, PFKM, CSNK2A2, ARHGDIB, ELAVL1, NPY1R, TIMELESS, TM4SF1, NFE2L2, RARA, RHOA, THBS1, STOM, INHA, IVD, CAD, LIPA, LIPG, CXADR, SUCLG1, JAK2, TGFA, BMPR2, COX5B, GRB14,
FZD2, RRAS2, PCDH7, APLN, SMARCA4, TAGLN2, RPS27L, ZIC5, DPY30, SPINK4, DPH3, PISD, CBY1, NAXE, MYO18A, CCNG1, PSMA5, PRODH, WFDC2, SHMT1, COL12A1, SPON1, MRC1, EIF4G1, ATP1B3,
NME2, SLC25A10, CYP19A1, HPRT1, ID1, ACSL1, LEP, COX5A, ISYNA1, SLCO2A1, H2AZ1, LOXL1, KMT2A, FOXQ1, FAH, CNN3, TES, BGN, IER3, TP53, HOXA1, PSMD1, HDAC2, BAMBI, PVALB,
DST, ERCC5, PLS3, SPP1, PDLIM7, PIGA, GAS1, GOT2, TPT1, TIMP1, ANXA1, EPS8L3, TMEM141, JAGN1, CYTH2, MRPS18C, COPZ1, PFDN1, PFDN6, MFF, RAB4B, DGUOK, CLDN9, MGST1, CYB5B,
SLC25A25, MAFK, VCP, PNRC1, SOX2, RAB31, AFP, COL3A1, YWHAB, DYNLL1, H3-3B, TIA1, CFI, PPIF, ITGB6, PAFAH1B1, DNAJB6, HSD17B10, TNFAIP8, PRMT1, ADRA1D, PLSCR1, MELK, PA2G4, SLC35A2,
LY6G6C, OSGEPL1, PALM, FAM50A, GET3, LRRC8B, TMEM9, ABHD10, HDDC3, LHX9, CD248, KCNK6, POLL, BOLA1, ZC3H7A, UBE2F, LIN37, DOLPP1, USP21, RNF181, MCM3AP, GADD45A, MAP1B, TNFRSF21, CSNK1A1,
LGALS3BP, TST, CAPG, NCOR2, FDXR, ADK, ALPL, NDRG1, ACSL5, NR3C1, CRYAB, SGK1, PROCR, HSD17B3, EEF1G, GUCY1B1, LMCD1, NOLC1, PRKAA2, NINJ1, CLDN3, TFF3, CXCR4, TTR, FOXP4,
WNT7B, ENDOU, IGDCC3, ENO1, PLAC9, SLC4A8, XBP1, TTC12, RNF126, TADA2A, XPO4, LUZP1, FBXW2, MED11, PGAM5, POLR2J, FKRP, ORC5, TFF1, PRIM1, XPC, CLK1, WARS1, COL5A2, HADHB,
PGF, ELOVL5, HSPA5, PSMB1, PEBP1, CRABP2, PSMA4, STC1, NUCB2, BTG2, GSTM3, ANGPT1, PTCH1, PSMB9, PSMB4, PVR, CAMK2B, CPE, PRSS23, PTGER2, CALCOCO1, ALPG, AP2A1, CMTM3, SCGB2A2,
ATP5MK, ENOPH1, CMKLR2, RXYLT1, AGAP3, MRPL11, TMEM205, RNFT1, MPV17L, MRPL40, NAP1L4, SSU72, EIF3H, RP9, PLA2G10, SBF1, PHPT1, FBXO6, NOL7, RAE1, GGNBP2, TIMM17B, ARPC3, TMPRSS4, SEMA4F,
FKBP9, CPT1A, CKS1B, GPER1, ACADL, POSTN, SLC39A8, C1QA, SCARB1, HSD17B7, NFIA, MAP2K4, DUSP10, SLC6A6, INHBB, JUN, HIPK2, RND1, NHERF1, KRT17, CGA, TACC3, PTMA, ID4, ACE,
FABP4, ITGB1BP2, CYCS, TMEM134, UBE2G2, SGTA, ECEL1, SCOC, SLFN12, ENY2, SHPRH, CAPN5, NLE1, EXT2, LMOD1, EDF1, HDAC11, NUP133, GTPBP3, FBXW5, PPP1R8, PTGR3, NDST2, AZI2, MAZ,
ELOB, MMD2, CCND1, S1PR1, RUNX1, ALAS2, MAP2K3, GMNN, SERPINE2, TFPI, FOSL1, PPP1R12A, PNPLA2, NR5A2, COL6A1, ARRDC3, TPM4, MUC1, ECHS1, LRP1, RPL6, S100A11, BCAT1, EIF5A, RTN4,
ARHGDIA, COL6A3, CXCL12, SOCS1, SERPINE1, ALDH2, NCAM2, MRPL54, TAMALIN, OSTF1, CBR4, GPRASP1, MAST4, HMGN5, LMO3, ELOC, TMEM119, STRAP, LEPROT, UBL7, GEMIN2, EIF3F, MYOZ2, SETD7, SURF6,
GPR107, ABI3BP, STX8, SENP5, FGFRL1, MRPL3, RPH3AL, C1QTNF3, OVOL1, ABAT, CSF1R, SC5D, IKBKG, PHLDA3, ABCG8, POLE2, KLHL24, ATF5, NFIB, ADIPOR2, DAB2, KRT10, GPD1, DBP, SPC25,
VASP, FAS, TSIX, CELA3B, CDCA3, FHL2, LEF1, CASQ2, KLHL14, HAND2, SNRNP200, MAD2L2, HSD17B8, RESP18, NUDCD1, AFMID, SIX5, PDXP, NKIRAS1, GTF2H3, PWP2, GSTA4, DHH, KRTCAP2, NEGR1,
PTRH2, TMEM204, HOOK3, UBL5, SRRM1, KCNJ10, POLR1A, RPP25, RBPMS2, RLN1, SDF4, NPRL3, HYAL2, SPOCK2, KCNG1, ARHGAP1, ING4, FAU, GOLPH3, NLK, HSPA4L, CISH, CDO1, BLVRB, ALDH1A2,
VCAN, ETS2, WNT5A, ESR1, WNT4, RASSF1, DNAJC3, SLC9A1, RGS16, POU5F1, SDC1, CKM, NIFK, MARCHF5, ACOT8, RASAL1, CLDN14, SLC36A1, RILPL2, CTSF, RRP9, CLDND1, MRPS25, CSPG5, NONO,
FER, SLFN5, AGFG2, MOCS2, TMEM14C, PIGC, MICAL1, VPS33B, CMKLR1, RND3, ZWINT, IRF7, KDR, ETS1, MCM7, COMT, GATA6, NFKBIZ, NRIP1, SLC29A1, ATP5F1A, ALOX5AP, CSTB, FOLR1, E2F8,
AGER, PIR, MAPK3, ZFAND2A, KITLG, MAF, STARD10, RASSF8, LARP4, BRI3BP, SMS, TCEA1, LRATD1, MECR, AGPAT5, EFS, DDX27, ENSA, ABHD14A, SIRT5, NAGA, ATP11C, IL15RA, UACA, PAK1IP1,
TCF25, ARPC5, STUB1, CFD, MAD2L1, COL18A1, ACAT2, ADA, MVD, ACP5, GBP2, GSTM2, SRC, DDIT3, CD74, FCGR2B, SLC12A2, ERRFI1, AQP9, SOX4, CST3, SLC1A3, VWF, MAPK1, TP53INP2,
HECTD1, CLSTN2, ELF5, AGT, CSN2, TOR1AIP1, DHX15, TSPAN33, PDCD11, DAZAP2, UQCRQ, TENM4, HES2, NAPG, SOX7, RPL22L1, SEC61G, VPS41, RBM47, PPP2R2C, PIP5K1A, CPXM1, PKIG, H3-3A, USP32,
FARSA, NDUFB7, NXT1, ARHGEF18, IL17RA, CUTC, GABARAPL2, TSPAN3, EPCAM, MYL9, TUBB3, MAP2K1, CDKN1A, SLC2A1, STIP1, UGCG, KIF2C, GAL, POLE4, CFB, CDH16, MRPS18A, UBL3, ERP27, ORMDL3,
FXYD4, ATP8B2, SPP2, CCN2, NME1, PLIN3, OPCML, SF3B4, SPRR2A, PGPEP1, LSM4, KIF3C, HARS1, GTF2F1, APBA3, RBKS, EIF3I, MYO1C, BET1, MFAP5, VEZF1, CPNE3, MYL11, CFL2, XPNPEP1,
XPNPEP2, CETN2, SMPDL3B, ECI2, TMEM38A, TRMT6, GRAMD2B, RAN, NGFR, MAP3K1, HERPUD1, EGFR, SPHK1, STC2, PTGER4, ADAMTS1, PLAT, H2AX, TOP2A, GDF15, KLK10, HLA-DRB5, AKAP8L, HOXA10, BEX4,
NFYC, CD27, TMEFF1, ASH1L, EXOSC5, NRBP2, MMP17, SSPN, CDC73, C1S, RPL39, LORICRIN, SPSB2, PIK3AP1, CREBZF, TIMM10, ATP2B3, BEST2, CDC42EP1, MARK1, MARK3, PDHX, COPS4, UGDH, MAGOH,
TAT, DNAJC15, ARHGAP45, PSPC1, MDN1, NOL8, LMO2, AKT2, PDIA6, BPGM, RCOR1, CLNS1A, SAT2, GMPR, CELA2A, EIF4E, ABCC3, ADRA1A, CD55, SLC22A7, GJB2, CPT1B, ABCC5, STAT1, SKP2,
PLPP3, DUSP5, PLG, SV2B, MOBP, TMEM33, LRP6, CDCA4, NANS, HIP1, CHAC2, TWF1, ARMCX2, RNF146, NDUFB9, SUMF1, CAP1, SMIM3, ARID4A, NDN, L3MBTL3, RPL26, ZFP91, RPS21, HDAC7,
SPATS2L, HIRIP3, TTL, GUK1, ZDHHC14, ORC6, ABHD12, RSU1, BHMT, THBD, CKS2, ACO1, MAPK8, CALM1, MYLK, GNG5, SORBS3, GHITM, PGLS, RBCK1, CNKSR3, NAE1, UCHL3, GRPEL2, VARS1,
PLIN5, DMPK, CDC42EP2, MCCC1, EHMT1, DMRT1, DCPS, SSB, EMILIN1, CLEC4D, PEG10, RBM8A, CD22, SCIN, POLR1H, AGFG1, MFAP3L, MTHFS, SREBF1, PHKG2, ORAI1, KMT2E, STRIP2, SNX9, ATE1,
SAC3D1, GINS3, PTS, TSPAN2, SP110, TNNC2, EEF1A1, NCOA2, DAPK1, PKLR, P4HB, GRN, JAG1, SERPINH1, CAMK2A, ECH1, MCM4, GUSB, PMP22, VDAC1, SCNN1A, PPARGC1A, BAG3, PSAT1, PTP4A1,
MSH2, MT3, ITGAE, PSMD2, ECHDC2, KMT2C, UNC13B, MCFD2, CLMP, SIPA1L2, NTN4, P2RX5, P2RY14, WDR6, NUS1, OAZ2, ITM2C, WDR45, RCOR2, FIS1, S100A14, TTLL12, MGAT1, TMX1, ALDH1A1,
PRKX, EXOC6, FAM110B, SURF1, MAD1L1, EIF6, TMEM100, SOX13, ING3, RPL18, PSME2, CD320, ABHD11, STRN3, SRP72, BCL11B, CYP51A1, HSD17B4, JAK1, DNAJB4, BRCA2, HSPA4, DPP4, ITGB3, ATP1B1,
ENO2, ATP5F1B, CXCL9, PTGES, RPL7A, AP2B1, GPR19, PLOD1, BUB1B, PIK3CA, PHACTR2, DLGAP4, EPHA7, MRPL19, CBX1, OS9, CD99L2, DDX39B, AKTIP, CELSR1, NELFE, PARP9, PEX3, NAA38, UIMC1,
C1QTNF4, LAMTOR2, DSTN, LDB3, MYH7, RAMP3, CRLS1, ADRA1B, TPI1, FASN, FGG, CYP7B1, RNASEK, KIF20A, DHCR24, SLC11A2, AGXT2, GDPD5, GABRP, ASGR2, EIF1AX, PJA2, TNK2, QKI, BACE2,
SARAF, ANXA11, PCBP1, PGRMC2, GOLM1, LAT, TCOF1, AMOTL2, MRPL49, TRIM25, BCKDK, CDC42SE1, TLN1, EZH1, NDUFB6, ERC2, HIPK1, WLS, SEPTIN9, MYO7A, ISOC1, PDE9A, PRPSAP1, CLEC4M, CYP26A1,
UGT2B7, SERPINA1, ACLY, GCK, GHR, IGFBP2, PLK2, PRKCSH, SLC43A1, PNKD, SEC23B, RPS13, MYH14, NUDC, TNKS2, MAP6, MYADM, WDR46, HSPB3, PRPF8, FZD8, RNF145, ETV1, CDR2, CPLX1,
UBA7, CORO1C, PHB2, HECA, DNMT3L, PTPRA, DEPTOR, APOBEC1, PPM1G, THYN1, PPFIBP2, PEX2, DVL1, MYC, RPN1, CYP24A1, EPAS1, SOD1, SMAD2, ACTA2, NEBL, BTG1, NCOA1, SEC14L2, MFHAS1,
TRPS1, GSN, ADORA2A, MUC4, TNFSF14, BOP1, PPP2R5C, MLPH, OPLAH, FBL, ART3, ABI1, SLC25A36, SSRP1, GPC4, SLC38A3, DAAM1, SERPINA5, ANP32B, RPL9, FJX1, SLC27A3, IPO4, BLVRA, UQCR11,
NIPSNAP1, NXF1, PPP5C, GALT, NPDC1, NAA15, SLC39A7, MYCBP, P2RY6, PLEKHO1, RPS17, PTP4A3, CCNT2, WIPF1, TSPAN5, ORM1, G0S2, APOA4, EGF, ATF2, TNFRSF1B, CCNA2, MEG3, DSG2, ING1,
SATB2, MACROH2A1, RNF19B, PDCD2, DLG5, NUMA1, CNDP2, SURF4, RECQL, PRL, NECTIN2, RPS12, SMARCA5, ACP1, SNRPD1, ANAPC1, PPAN, PRTN3, PALMD, NPR2, WSB2, MATK, ROBO1, SMOC1, NEO1,
NDUFV1, TSPAN4, DNAJB9, NR1I2, IFRD1, ITPR1, NR1I3, UBE2C, MCM2, RAB27A, FOXD1, YBX1, CLYBL, THNSL2, PRPS2, MYO1D, EHD3, SH3BGRL, POLE3, PDGFRL, GEMIN4, ICAM1, ARRDC4, RBM5, DNAJC9,
DDX46, COX7A2, GRHPR, PCCB, SATB1, PHF20L1, CSPG4, FGF13, MXD3, CAPZB, CREB5, SNRPB, RPS11, RPS16, RPS14, TLE1, HPGD, PIGY, CAT, EIF2S1, DIO2, WDR83OS, ERFE, TMEM126B, AKAP4,
SERPINB11, STK32C, SYNPO, WNT7A, EEF2, RBBP7, MBD2, RBM24, MRAP, CCAR1, PCP4, ZBP1, GNA14, PAPSS1, PGAP2, NTHL1, ASRGL1, NMI, SH3GLB1, ZFPM1, DPT, PRP4K, AGPAT2, INPP5A, ETF1,
TRA2B, CRIM1, EML2, CELF1, EIF2B4, MICAL2, OAS2, CLIP4, SEMA3B, ABCB11, MBP, RHOB, AQP2, NDST1, PLD3, FGR, KNL1, REV3L, TRIM28, REEP5, ESPN, FGFBP1, GTF2I, PTPN12, ETHE1,
GTF2H1, EPHA4, CHCHD10, PKIA, TMED9, CALML4, F2R, HMGB1, PMS2, KHK, PALS2, COL15A1, ELK3, SLC3A1, DRAM1, UQCRFS1, COQ10B, NDUFS5, ZMYND8, PAPOLA, SLC2A3, CLDN11, HAT1, FLT1, TK1,
AQP3, HMGCS2, GRK6, UGT1A1, SELPLG, P2RX2, EFEMP2, KCNJ5, DAD1, CD70, OPA1, CDK2AP2, HDGF, TUBA8, RGS19, BAIAP2, ATP5MF, MAPK8IP1, FNBP1L, ENAH, RBM14, NDUFS3, PTPRJ, LACTB2, ASIC2,
FRMD4B, ABHD14B, PDCD6IP, KIF5B, BDNF, ALAD, NAT2, FDFT1, FOXO3, GPM6A, CAMK2G, JAK3, DDX6, COMTD1, CD81, SEC31A, STAG2, IRX5, SFTPD, AKAP13, FGD4, ELF1, S1PR2, BEX3, AARS1,
PMM1, PUS1, LPP, NME7, MCCC2, FUCA1, GPX7, SQLE, EGR2, ADORA1, PRDX2, CTSE, MAPKAPK3, F11, PXMP2, IL13RA2, MGAT2, CENPN, TUBG1, RASSF4, CAP2, PPP1R2, DTNA, NDUFA3, CCL7,
ADAMTS9, KLF13, TFF2, RFC2, EXT1, MAP7, CMPK1, CDC14B, CENPM, PRPS1, LGALS7, RPL13A, MT-ATP6, CPNE8, CCN4, LOX, SNRK, CBFB, PCCA, SELENOM, ATAT1, ANGEL1, CDK1, ZBTB9, PRG3,
MRPS35, SLC49A3, CYP1A1, EDNRA, CAPNS1, SERPINB1, SLC25A30, KISS1, RGS10, ASGR1, TAX1BP3, PMVK, RAB20, VAMP2, FAM107A, APEH, FANCC, MRPL12, CALCRL, DEK, XPO1, RPL32, NDUFA5, FETUB, TNNI2
